histone H3K36me/H3K36me2 demethylase activity
Danio rerio, Gene Ontology annotations

Catalysis of the removal of a methyl group from a di- or a monomethyl-lysine residue at position 36 of the histone H3 protein. This is a dioxygenase reaction that is dependent on Fe(II) and 2-oxoglutarate.

Identifier: GO:0140680
Synonyms: histone H3-di/monomethyl-lysine-36 demethylase activity
Parent terms: is a histone H3K36 demethylase activity
Aspect: molecular function
Evidence codes: IEA electronic annotation; ISS sequence or structural similarity

Genes annotated directly (1):
- riox1 (ribosomal oxygenase 1): enables, IEA; ISS

Genes annotated directly: enables, IEA (4):
- kdm8 (lysine demethylase 8)
- kdm2ab (lysine demethylase 2A b)
- kdm2bb (lysine demethylase 2B b)
- kdm2aa (lysine demethylase 2A a)
